Compounds and their targets, Probes & Drugs
Organism: Homo sapiens

PD233649: FFP (biochemical pActivity 4.75); RAB9A (biochemical pActivity 5.9); NPC1 (biochemical pActivity 6.3)
PHENTHOATE: FFP (biochemical pActivity 4.75); RORC (biochemical pActivity 4.82)
ASPOXICILLIN: FFP (biochemical pActivity 4.8)
ZAMIFENACIN: FFP (biochemical pActivity 4.85)
WAY-604364: FFP (biochemical pActivity 4.85)
GTP: FFP (biochemical pActivity 4.85)
PD014430: FFP (biochemical pActivity 4.85); FBA (biochemical pActivity 4.85)
WAY-334982: FFP (biochemical pActivity 4.85); HTT (biochemical pActivity 4.75); GAA (biochemical pActivity 4.3)
NANDROLONE PHENPROPIONATE: FFP (biochemical pActivity 4.85); MAPT (biochemical pActivity 4.55); FTL (biochemical pActivity 4.75)
SELENOMETHIONINE: FFP (biochemical pActivity 4.95)
DOCETAXEL: FFP (biochemical pActivity 5.02); RORC (biochemical pActivity 4.9)
WAY-119910: FFP (biochemical pActivity 5.05)
DIXANTHOGEN: FFP (biochemical pActivity 5.25)
Tosylchloramide: FFP (biochemical pActivity 5.25)
WAY-299359: FFP (biochemical pActivity 5.39); ALDH1A1 (biochemical pActivity 5.5); HPGD (biochemical pActivity 5.05)
(S)-(-)-HA-966: FFP (biochemical pActivity 5.4)
SAFINGOL: FFP (biochemical pActivity 5.5); SPHK1 (biochemical pActivity 5.41)
PD231133: FFP (biochemical pActivity 5.55); ALDH1A1 (biochemical pActivity 5.0)
PD093862: FFP (biochemical pActivity 5.55); LMNA (biochemical pActivity 6.3)
unithiol: FFP (biochemical pActivity 5.55); SLC22A6 (cellular pActivity 4.65)
loretin: FFP (biochemical pActivity 5.6); COMT (biochemical pActivity 5.15); RORC (biochemical pActivity 4.9)
YM 53601: FFP (biochemical pActivity 5.95); HTT (biochemical pActivity 4.55)
PD230406: FFP (biochemical pActivity 6.5); HPGD (biochemical pActivity 4.5)
WAY-354608: FFP (biochemical pActivity 6.85)
PD027628: FGB (biochemical pActivity 5.04); NSD2 (biochemical pActivity 5.45)
mannose-6-phosphate, BTG: FGD1 (biochemical pActivity 4.81)
PD007798: FGF1 (biochemical pActivity 6.21); FGF2 (biochemical pActivity 5.75); HPSE (biochemical pActivity 7.52)
PD052855: FGF1 (biochemical pActivity 9.36); HPSE (biochemical pActivity 8.22); FGF2 (biochemical pActivity 6.97)
PD008555: FGF1 (biochemical pActivity 9.62); FGF2 (biochemical pActivity 7.41); HPSE (biochemical pActivity 8.26)
PD004615: FGF1 (inhibitor)
SUCROSOFATE: FGF1 (inhibitor)
NAPHTHALENE TRISULFONATE: FGF1 (inhibitor)
Pentosan Polysulfate: FGF2 (antagonist); FGF1 (antagonist); FGF4 (inhibitor)
NSC 12: FGF2 (biochemical pActivity 4.4; cellular pActivity 5.0)
NSC12: FGF2 (cellular pActivity 5.0)
N,O6-Disulfo-Glucosamine: FGF2 (inhibitor); FGF1 (inhibitor); HGF (inhibitor)
MD-3-A45: FGF23 (cellular pActivity 6.85)
WAY-314458: FGFR1 (biochemical pActivity 4.3)
PD243425: FGFR1 (biochemical pActivity 4.74)
PD181809: FGFR1 (biochemical pActivity 4.75); PDGFRB (biochemical pActivity 6.55); PDGFRA (biochemical pActivity 5.87)
